Disease: developmental coordination disorder
Species: Rattus norvegicus
Database: Rat Genome Database disease ontology annotations
Description: A specific developmental disorder that involves disordered motor skills where coordinated muscle movement is impaired.
Identifier: DOID:9923
Synonyms: developmental coordination disorders; motor skills disorder; motor skills disorders
Parent terms: is a specific developmental disorder; is a Neurodevelopmental Disorders
Evidence codes: ISO sequence orthology

Genes annotated directly (14):
- Ogg1 (8-oxoguanine DNA glycosylase): ISO from CTD PMID:18768699
- Camkmt (calmodulin-lysine N-methyltransferase): ISO from CTD PMID:26247364
- Cln6 (CLN6, transmembrane ER protein): ISO from CTD PMID:23789114
- Pafah1b1 (platelet-activating factor acetylhydrolase 1b, regulatory subunit 1): ISO PMID:10541472
- Sqstm1 (sequestosome 1): ISO from CTD PMID:32773031
- Pten (phosphatase and tensin homolog): ISO from CTD PMID:9286463
- Akap5 (A-kinase anchoring protein 5): ISO from CTD PMID:18711127
- Rptor (regulatory associated protein of MTOR, complex 1): ISO from CTD PMID:32773031
- Fgfr2 (fibroblast growth factor receptor 2): ISO from CTD PMID:16465081
- Disc1 (DISC1 scaffold protein): ISO from CTD PMID:26754951
- Shank1 (SH3 and multiple ankyrin repeat domains 1): ISO from CTD PMID:20868654
- Sod1 (superoxide dismutase 1): ISO from CTD PMID:29434186
- Cnr1 (cannabinoid receptor 1): ISO from CTD PMID:26460022
- Ndufs4 (NADH:ubiquinone oxidoreductase subunit S4): ISO from CTD PMID:24935635
